# ribosome binding (GO:0043022)

Organism: Caenorhabditis elegans
Source: WormEnrichr library GO Molecular Function 2018
Set type: genes annotated to a Gene Ontology molecular function

Genes (9):
cpb-1, cpb-2, cpb-3, cri-3, eif-2A, eif-2alpha, fog-1, pelo-1, rack-1
